coated vesicle membrane
Homo sapiens, miEAA, miRPathDB GO Cellular component mature

microRNAs (9):
hsa-miR-148a-3p, hsa-miR-152-3p, hsa-miR-30a-5p, hsa-miR-4425, hsa-miR-451a, hsa-miR-6750-5p, hsa-miR-6759-5p, hsa-miR-6796-5p, hsa-miR-6822-5p
